ADIPOQ-AS1
Homo sapiens, Enrichr library lncHUB lncRNA Co-Expression

Set type: genes whose expression correlates most with the named gene across public RNA-seq samples
Resource: https://amp.pharm.mssm.edu/lnchub/

Genes (100):
ABCA8, ABCA9, ABCC9, ABCD2, ABHD5, ACACB, ACO1, ACSL1, ACVR1C, ADH1B, ADIPOQ, AHNAK, AIFM2, ANGPTL5, ANO6, AOC3, AQP7, BTNL9, C14orf180, C2CD2, CCDC69, CCL14, CD300LG, CD36, CFD,
CHRDL1, CIDEA, CIDEC, CLMP, CPED1, DDR2, DEFB132, DGAT2, DHDDS, DOCK11, DPT, EBF1, ECM2, EIF4EBP2, ELMOD3, FABP4, FAM47E-STBD1, FGF2, FMO2, FZD4, G0S2, GCOM1, GHR, GPAM, GPD1,
GPR146, GRK3, GYG2, HADH, ITSN1, KCNIP2, KLHL31, LEP, LGALS12, LIPE, LPL, MGLL, MMD, MTARC1, MYZAP, NIPSNAP3B, NMT2, PALMD, PCDH18, PCOLCE2, PDE3B, PDZD2, PFKFB1, PFKFB3, PLAAT3,
PLAAT5, PLIN1, PLIN4, PNPLA2, PPP1R1A, PRKAR2B, RDH5, RECK, RETSAT, SEMA3G, SIK2, SLC19A3, SLC2A4, SLC66A1LP, SLC7A10, SORBS1, SVEP1, SYNE3, TGFBR3, THRSP, TIMP4, TMEM132C, TNS1, TRARG1, VKORC1L1
